establishment of apical/basal cell polarity
Homo sapiens, Gene Ontology annotations

The specification and formation of the polarity of a cell along its apical/basal axis.

Identifier: GO:0035089
Parent terms: is a establishment or maintenance of apical/basal cell polarity; is a establishment of monopolar cell polarity
Child terms with annotated genes: establishment of epithelial cell apical/basal polarity (9)
Aspect: biological process
Evidence codes: IDA direct assay; IMP mutant phenotype; ISS sequence or structural similarity

Genes annotated directly (4):
- FOXJ1 (forkhead box J1): involved in, ISS
- FSCN1 (fascin actin-bundling protein 1): involved in, IDA PMID:9571235
- PATJ (PATJ crumbs cell polarity complex component): involved in, ISS
- SCRIB (scribble planar cell polarity protein): involved in, IMP PMID:19041750

Further genes annotated to more specific terms (9):
SYNE4 OPHN1 RHOA MSN SH3BP1 NHERF1 CAMSAP3 MYO9A CDC42
